combined oxidative phosphorylation deficiency 29
Xenopus laevis, Alliance of Genome Resources disease annotations

A combined oxidative phosphorylation deficiency that has material basis in homozygous or compound heterozygous mutation in the TXN2 gene on chromosome 22q12.3.

Identifier: DOID:0111501
Synonyms: COXPD29; TXN2-RELATED CONDITION
Parent terms: is a autosomal recessive disease; is a combined oxidative phosphorylation deficiency
Evidence codes: IEA electronic annotation

Associated genes (2):
- txn2.L (thioredoxin 2 L homeolog): implicated via orthology, IEA based on TXN2 (Hsa)
- txn2.S (thioredoxin 2 S homeolog): implicated via orthology, IEA based on TXN2 (Hsa)
